# ovulation cycle

Organism: Homo sapiens
Source: Gene Ontology annotations
Aspect: biological process
Evidence codes: IEA electronic annotation; ISS sequence or structural similarity

The type of sexual cycle seen in females, often with physiologic changes in the endometrium that recur at regular intervals during the reproductive years.

Genes annotated directly (5):
- BMPR1B (bone morphogenetic protein receptor type 1B): involved in, ISS; IEA
- GABRB1 (gamma-aminobutyric acid type A receptor subunit beta1): involved in, IEA
- GNRH1 (gonadotropin releasing hormone 1): involved in, IEA
- SERPINF1 (serpin family F member 1): involved in, IEA
- TYRO3 (TYRO3 protein tyrosine kinase): involved in, ISS

Further genes annotated to more specific terms (39):
SLIT3, TGFB2, MMP2, MDK, HAS2, EGR1, MMP19, TGFB3, PCNA, AMH, LEP, INHBA, NPR2, ROBO2, SLC26A6, CASP3, PTN, NOTCH1, EREG, MSTN, CA12, LHCGR, NPPC, TNFAIP6, CGA,
NR5A2, OPRK1, FSHR, NPY5R, NCOA1, PTPRN, PDGFRA, ADNP, ZNF830, NCOR2, NRIP1, FSHB, SLIT2, CASP2

Identifier: GO:0042698
Parent terms: is a rhythmic process; is a multicellular organismal reproductive process
Child terms with annotated genes: ovulation cycle process (29); estrous cycle (12)
